Organism: Rattus norvegicus
Source: Gene Ontology annotations
Aspect: biological process
Evidence codes: IDA direct assay; IEP expression pattern

Genes annotated directly (16):
- Alad (aminolevulinate dehydratase): involved in, IEP PMID:12180188
- Alas1 (5'-aminolevulinate synthase 1): involved in, IEP PMID:12180188
- Arg1 (arginase 1): involved in, IEP PMID:20388547
- Arg2 (arginase 2): involved in, IEP PMID:20388547
- Cyp17a1 (cytochrome P450, family 17, subfamily a, polypeptide 1): involved in, IEP PMID:20667998
- Cyp19a1 (cytochrome P450, family 19, subfamily a, polypeptide 1): involved in, IEP PMID:21126571
- Cyp1a1 (cytochrome P450, family 1, subfamily a, polypeptide 1): involved in, IEP PMID:12907239
- Gsta4 (glutathione S-transferase alpha 4): involved in, IEP PMID:20553223
- Gucy1a1 (guanylate cyclase 1 soluble subunit alpha 1): involved in, IEP PMID:20388547
- Hsd17b3 (hydroxysteroid (17-beta) dehydrogenase 3): involved in, IEP PMID:20667998
- Hsd3b1 (hydroxy-delta-5-steroid dehydrogenase, 3 beta- and steroid delta-isomerase 1): involved in, IEP PMID:20045047
- Htra2 (HtrA serine peptidase 2): involved in, IEP PMID:22245251
- Lcn2 (lipocalin 2): involved in, IDA PMID:19129400
- Slc18a2 (solute carrier family 18 member A2): involved in, IEP PMID:20553223
- Star (steroidogenic acute regulatory protein): involved in, IEP PMID:20667998
- Th (tyrosine hydroxylase): involved in, IEP PMID:20553223

GO term: response to herbicide
Any process that results in a change in state or activity of a cell or an organism (in terms of movement, secretion, enzyme production, gene expression, etc.) as a result of a herbicide stimulus. Herbicides are chemicals used to kill or control the growth of plants.
Identifier: GO:0009635
Parent terms: is a response to stress; is a response to toxic substance
